# HES4 (hes family bHLH transcription factor 4)

Organism: Homo sapiens
Source: ChEA3 tissue library, all tissues
Content: genes co-expressed with the factor in samples of this tissue

Co-expressed genes (300):
RPSAP73, UBE2M, HES5, HMX1, H1-10, CTD-2218G20.1, CHCHD10, RAC3, RP11-290L7.5, FAM171A2, ZMYND19, PPDPF, CDT1, CDKN2A, DELEC1, NUAK2, ATP6V0C, ECI1, ZNF580, RPS15AP38, SF3A2, GAL, FOXC1, FBRSL1, AC009299.5,
NRARP, TBX1, MAB21L3, CSNK1E, AC007365.4, BCL2L12, CTXN1, SOX3, WDR87, PEA15, RP11-325O24.5, BRI3, C1orf122, CDC34, MZT2B, HOXD13, COMTD1, UTS2R, ZNF703, MTA1, ARMCX7P, CENPV, F8A1, RPS2, ZNF503,
RPL13, ZNF768, RPL17P25, RPL7P9, CTU1, SAMD11, UBE2S, PKIG, PGP, ADRA2C, FBXL19, ZNF358, RP11-631M6.2, FZD9, NELFB, CTC-425K20.1, RP11-283C24.2, CTB-63M22.1, RACK1, DALRD3, FAAP20, AC069154.4, GADD45GIP1, RPL3P4, FAM171A1,
TMUB1, CRB2, RPS10, THOP1, FAM50A, NT5DC2, RPL17P22, CKB, NAT14, TLX3, TTYH1, ZNF598, CCDC106, H2AX, MZT2A, GSK3A, MNX1, RP11-20O24.4, SENP3, CIB2, LRP3, STK11IP, DVL1, RPS8, GJD3,
LYLDT1, NDUFAF8, NR2F6, FO538757.1, NOC2LP2, SNRPA, B4GALT2, RP11-157L10.1, MAZ, RP11-452G18.2, HEBP1, SEMA5B, RTL8C, EFS, METRN, UBE2D2, ANO8, RPL36AP43, GPSM1, ZNF219, CHCHD6, ALYREF, SRM, SAT2, ENTREP3,
RP11-67P15.1, VEGFB, ZNF205, RPS3AP42, DIPK1B, PTCHD3P2, ZNF787, PKMYT1, RPS15, NKX2-5, SLC2A4RG, AURKAIP1, AC005786.3, KDELR1, PTOV1, GTPBP3, DNPH1, RPL27, GRAMD1A, MBD3, TELO2, NME4, STUB1, ZNF428, INAFM1,
ISYNA1, CTB-50L17.10, MRPS26, RPS18, RPL36A, RPL34P26, RP11-229A12.2, RPL27AP8, RP11-107F6.4, MRPS34, EMC6, RP11-122G18.7, SSBP4, ZNF618, SMO, NICOL1, MARK4, MAP2K2, ZNF589, IRS4, CDIPT, ZSCAN18, RNF126, RPL6P25, OR9Q1,
MIF, TAF10, GYS1, PAGR1, CBX4, SOX1, EID2, ISL2, RPL13AP2, CLPP, CTB-50L17.2, PTMS, RPS9, CCDC74A, RP11-542C16.2, SLC25A5P7, BBC3, MRPS2, HOXD11, MEX3A, GNRHR2, RP11-195C7.2, ZIM3, MLLT1, FAM131B,
BTBD6, RPL27A, TCEA2, RPS7, NPAS1, RPL37P6, NKX2-8, RPS7P13, HOXA11, CERS1, PIM3, NAA10, HNRNPA1P40, TMEM121, C1orf35, ATP5F1D, REEP2, UBQLN4, MRPL12, RPS15AP11, SESN2, RP4-675G8.3, RPL38, PUSL1, PCGF2,
RPS15AP40, SLC25A1, RPL36AP39, DENND6B, CTNNBIP1, KMT5C, FBRS, RPS8P10, NME2, EPOP, RING1, NKD2, LSM4, FNDC10, MPND, SPINDOC, PPP1R26, CHCHD2, GSTZ1, PRR7, RPS8P3, RP11-462L8.2, TXNL4A, RPS16P9, SLC25A10,
ZNF777, CTD-2086L14.1, WDR18, POLRMT, CTU2, DAPK3, COPS9, YIPF2, HOXC4, RP11-312A15.3, DUS1L, INPP5E, MRPS12, RPL7AP73, LARP6, RPRML, CTC-479C5.11, TSR3, B3GALT6, TMEM250, RP11-36C20.1, RPL17P20, CDK16, IRX5, NFKBIL1,
RASL10B, NPDC1, DTYMK, AF277315.13, C9orf40, RPL17P37, SOX12, KB-1247B1.1, MRPL41, PLEKHH3, ATAD3A, RPS27P14, RP11-383G10.3, COX5A, NXPH4, DLK1, RP11-983G14.3, LRFN1, UBE2E1, RPL17, CTDNEP1, RPL13P, RPLP2, PRELID1, DDAH2
